# endoribonuclease activity, producing 5'-phosphomonoesters (GO:0016891)

Organism: Drosophila melanogaster
Source: FlyEnrichr library GO Molecular Function 2018
Set type: genes annotated to a Gene Ontology molecular function

Genes (21):
CG13690, Dcr-1, Dcr-2, drosha, Fen1, ldbr, mldr, mRpL44, Pop1, Pop4, Pop5, rnh1, Rpp14a, Rpp14b, Rpp20, Rpp21, Rpp25, Rpp30, rswl, scu, zuc
